# PMC4580625-pone.0138726.s006.xlsx-Immune Molecular modules-BMPR1A Mod BMPR1A

Organism: Homo sapiens
Source: Enrichr library Rummagene kinases
Set type: gene sets mined from supplementary tables of open-access papers
Resource: https://rummagene.com/

Genes (94):
ABI2, ACADSB, AEBP2, AMIGO2, AMMECR1, ANKS6, ATP8B2, BICDL1, BMI1, BMPR1A, BUB3, CA5B, CARNMT1, CASK, CCDC136, CCSER2, CD96, CDC25B, CFAP97, CLSTN1, COMMD3-BMI1, COX11, DGKE, DLG3, DOCK9,
DPY19L4, DYRK2, ENO2, ETS1, EVL, EXOC6B, FBF1, FBXL14, FZD3, GALNT12, GATA3, GDF11, GPR174, GRM2, HAUS3, HAUS6, HEMK1, ITPR3, KIF22, KIF2A, KIF3A, KLF12, KLHL20, LANCL1, LAX1,
LPIN1, LRRC14, LTBP4, MAGEE1, MLLT6, NAE1, NEO1, NIPAL3, ODF2L, OXCT1, P4HTM, PCBP4, PCNX2, PPP1R13B, RANBP6, RASGRP1, RBL1, RIC8B, RORA, SACS, SARM1, SEMA4F, SLAIN1, SLC25A23, SLC39A13,
SLC41A1, SPOCK2, TC2N, TMC6, TMED4, TRAF1, TUBE1, VWA8, WDR54, WWP1, ZBTB14, ZBTB25, ZBTB38, ZBTB4, ZFP90, ZMYND11, ZNF831, ZSWIM5, ZZZ3

Study: PMC4580625
